G2E3
Homo sapiens, miEAA, miRTarBase mature

microRNAs (54):
- hsa-miR-363-3p
- hsa-miR-3973
- hsa-miR-511-5p
- hsa-miR-3682-3p
- hsa-miR-548z
- hsa-miR-708-3p
- hsa-miR-331-5p
- hsa-miR-548v
- hsa-let-7a-5p
- hsa-miR-5701
- hsa-miR-8068
- hsa-miR-3609
- hsa-miR-367-3p
- hsa-miR-5681b
- hsa-miR-548ah-3p
- hsa-miR-921
- hsa-miR-6509-5p
- hsa-miR-3606-5p
- hsa-miR-520h
- hsa-miR-5682
- hsa-miR-548bb-3p
- hsa-miR-9-3p
- hsa-miR-585-5p
- hsa-miR-25-3p
- hsa-miR-548j-3p
- hsa-miR-548ah-5p
- hsa-miR-1272
- hsa-miR-520g-3p
- hsa-miR-192-5p
- hsa-miR-375-3p
- hsa-miR-33a-5p
- hsa-miR-4678
- hsa-miR-32-5p
- hsa-miR-548am-3p
- hsa-miR-335-5p
- hsa-miR-548h-3p
- hsa-miR-548aq-3p
- hsa-miR-6739-3p
- hsa-miR-215-5p
- hsa-miR-186-5p
- hsa-miR-582-5p
- hsa-miR-548ac
- hsa-miR-548ae-3p
- hsa-miR-548d-3p
- hsa-miR-548x-3p
- hsa-miR-548aj-3p
- hsa-miR-935
- hsa-miR-6830-3p
- hsa-miR-92a-3p
- hsa-miR-125a-5p
- hsa-miR-5003-3p
- hsa-miR-33b-5p
- hsa-miR-92b-3p
- hsa-miR-548au-3p
